Organism: Homo sapiens
Source: Enrichr library ARCHS4 TFs Coexp
Set type: genes whose expression correlates most with the named gene across public RNA-seq samples
Resource: http://amp.pharm.mssm.edu/archs4

Genes (299):
FAM221A, ZNF8, MTND2P12, DRC8, ANKRD62, GOSR1, ZNF583, GLB1L3, FRMPD1, NUGGC, PSPN, RP11-2I17.1, CYP3A43, ZNF169, PDE12, SNRNP35, PIGBOS1, ACOXL, C2orf92, CTC-281F24.3, CSTL1, ZNF713, USP8, IZUMO2, SLC52A1,
ADAMTSL3, SKA1, AC016712.1, CTC-539A10.7, EPB41L4A, C1orf167, ZNF43, SSTR2, TOGARAM2, ZNF283, POLR2J4, CYSLTR1, USP49, RNFT2, RP11-597G23.1, ZNF774, C2orf81, MGC2752, ZNF320, XPNPEP3, SERF1A, SLC35E3, RP5-1000K24.2, METTL2B, GNRHR2,
ZNF665, SENP7, RP11-483G21.3, ADAMTS4, CHST12, RPS10P3, RP11-153I24.5, MRPS17, LYRM4, ZBTB8B, INIP, MED15P9, TMEM192, GRM6, HSP90AB7P, UHRF2P1, CFAP97D1, CYB5R5, CATIP, PDE4C, CENPK, PCDHB1, SUMO2, GYG2P1, ZNF814,
ZNF566, CFAP221, CATSPERB, TNFRSF25, FAM153CP, ZNF891, ZNF273, LRRC57, CASP16P, SNUPN, ZC3H8, ZBTB25, FUT2, FBXL18, MRPL42, CIR1P1, AP4S1, TVP23C, ZNF70, RP11-52B19.10, APOOL, POLR3K, TMEM266, LRRC49, ORC6,
ZNF383, ELOCP33, CA5A, ADGRD2, KLC3, SPINK9, MGAT4C, AC073065.3, PTGES3L, ZNF347, DZANK1, CCNB3P1, WNT9B, PRKAB1, MRPS17P1, ZNF567, LRRC74B, XKR9, RDH13, ZNF556, SPC25, OLA1P3, C17orf75, CCDC38, CEP19,
RPP14, SPACA6, SLC60A2, SLC27A5, ZNF426, ZNF397, CHRNA7, ZDHHC24, RP11-809N15.3, ZNF99, RPL23AP94, ZNF788P, AC013474.4, PCDHGA6, ZNF726, DOCK8-AS1, PCDHB13, PCDH11Y, MANSC1, RP11-15G8.1, SPRYD4, MPLKIP, SNRPD1, OR7D2, USHBP1,
LINC02210, SLC25A30, KCNG4, RP11-266L9.1, ZNF738, UQCRHL, KCTD19, WDPCP, LRRC37A7P, PTGR2, WDR73, RP11-270M14.1, TMPRSS12, ALG14, SH2D6, GPR82, ZNF793, ZSCAN2, MRLN, TMPRSS11BNL, OPHN1, CMC2, CARD14, BEX2, RPS6KA5,
ZNF570, F2RL3, CMB9-22P13.1, RP11-648O15.1, ZNF766, DMC1, ZNF66, CCDC186, PKD1L2, YWHAQP5, RPSAP61, FAM177A1, KIN, COL28A1, MOCS3, GEMIN6, TRMT10B, WDR17, RP11-333E13.4, HMGB1P39, ZNF844, RP11-586D19.1, P2RX5-TAX1BP3, RP11-326E7.1, BCL2L14,
ZNF26, ZNF225, AP006285.2, TMEM213, ERCC4, RP1-217P22.2, CTB-134H23.3, RP11-307A17.2, CIBAR1P2, ZNF850, MYCBPAP, ZNF268, RP4-701O16.5, HERC2P8, SLC36A2, NPFFR1, HCAR1, CCDC122, PCDHA9, CRYBB2P1, RSPH3, ZNF969P, ATP1A4, ZNF674, CTD-2521M24.4,
MORN3, PPP5D1P, SPIRE2, RP11-583F2.1, SPP2, ZNF382, IGHVII-20-3, RP11-373E16.1, H2BC26, IRAK1BP1, CLCN2, RP11-208P4.1, NOL9, ZKSCAN3, RP11-1016B18.1, ZNF440, AGO3, MCF2L2, RP11-77H9.1, FAM9B, TRIM73, TSLIG3C, HERC2P5, LYPD5, ZNF157,
DISP2, ZNF90P3, TCTN2, CNKSR3, SYNJ2BP, TBC1D8B, C9orf85, RP11-345J4.5, TMEM116, LRTOMT, ORC4, EFCAB11, C2CD3, PGBD4, WFDC11, ZNF791, UQCC3, GCSHP3, RP1-34L19.1, BCAS4, RP11-551L14.4, AC156455.2, TLCD2, SLC28A2, DEPDC4,
CEACAM22P, SLC9A4, ZNF431, RP3-348I23.3, FNBP1P1, AP006285.1, TCEANC2, C4orf36, ZNF714, ZNF554, KPNA5, KIF6, RP11-111M22.2, ZBTB8A, ZNF154, ASB18, CPT1C, RPL29P33, POLN, SLC26A8, ZNF506, CNOT7, KB-1980E6.2, GSG1

Set: ZNF620 human tf ARCHS4 coexpression
